# Lymphoblastic lymphoma

Organism: Homo sapiens
Source: Enrichr library Rare Diseases GeneRIF ARCHS4 Predictions
Set type: genes associated with a disease
Resource: https://www.ncbi.nlm.nih.gov/gene/about-generif

Genes (200):
KMT2B PLCB2 DOT1L PARVG PRMT2IP RIN3 MAPKAPK2 DOCK8 KHNYN BAZ2A PIK3AP1 CNOT3 NFKB2 MTA2 TMC6 PPP6R1 IKZF1 CARD11 UBTF TAP1 PTPN6 PACS1 AP5B1 SMCR8 TYK2
FAM53B RASGRP2 ACIN1 TBC1D2B SUPT6H GRK2 ARHGEF18 UPF1 EHBP1L1 RCSD1 MAML1 ATXN2L FNBP1 WDR81 POLR2A PTK2B INPP5D CARMIL2 STAT6 VASP RNF169 TCF20 GRK6 TRRAP LCP1
STAT5B CHST11 LAPTM5 DENND4B ZNF592 DDX17 SYK DOCK2 PPP1R18 CD53 CD37 POM121 SBNO2 XPO6 PLEKHA2 EML3 PSD4 RAVER1 DNM2 TEP1 CCDC88B ADCY7 ADAR CDC42SE1 ISY1-RAB43
PBX2 SLC12A6 HDAC7 SIPA1 ARHGAP45 ABCC1 ATP2A3 TNIP1 PHRF1 NRROS CMTR1 FBRS RELT OGFR ARHGAP30 RAB35 MLLT6 CCDC88C KDM2A UBR4 NDOR1 NCKAP1L RAPGEF1 SSH2 XAB2
P2RY8 PRRC2A RPS6KA1 SUN2 ACTR2 SMAP2 RNF213 SEPTIN9 LMNB1 WAS TRAPPC10 MYO9B AKNA CRTC2 PIK3R5 SYNE3 RASSF5 ARHGEF1 IRF1 NBEAL2 TRIM25 UNC13D RASAL3 HLA-A KLF13
MCL1 LCP2 HCFC1 IL4R NLRC5 TLN1 CORO1A ELL PRPF8 WIPF1 TMC8 BTK STAT5A CLASRP IL10RA CYTH1 SRCAP GAK CSNK1G2 RUNX3 SH3BP1 APBB1IP MYH9 SASH3 LYN
SRRM2 HNRNPUL1 MYO1G GATAD2A DIAPH1 LENG8 PIK3CD MSN SF1 BRD2 ARHGAP4 NUP153 GMIP MBNL1 REXO1 STK4 CPSF7 POLG CNOT1 TRAF1 TRANK1 NUP210 PIK3CG SPN RELB
KDM5C RP11-488L18.4 ARAP1 ARHGAP27 ELF4 STK40 DOCK11 NOP53 HNRNPL KDM6B CSK U2AF2 DENND1C LRCH4 ARHGEF2 SETD1B ETS1 TGFB1 FMNL1 ABCA7 HCLS1 PTBP1 SP1 DCAF15 ANAPC2
